Transcription factor: ZNF496 (zinc finger protein 496)
Species: Homo sapiens
Database: ChEA3, GTEx co-expression library
Content: the 300 genes whose expression follows the factor's most closely across GTEx samples

Co-expressed genes (300):
GFOD3P, ASXL1, KANSL3, MTA1, GATAD1, TTC17, MTR, DM1-AS, ENKD1, ZBTB26, WDR27, NEK9, ANKAR, CCDC66, ZNF783, PRPF40B, RBMX, RNF214, SECISBP2, ZSCAN9, SIX5, TTC28, U2SURP, POFUT2, SENP6,
INTS11, CEP95, DPH7, CDAN1, ANKRD10, METTL3, DDX42, SMC5, EP400, POLI, DBI, RBM12B, KLF3-AS1, RBM19, TTC14, NPHP3, PHF3, PCID2, SRRM1, ZNF678, PI4KB, C19orf44, ZNF514, ZNF354B, LENG8-AS1,
CEP290, PHF1, ZNF32-AS2, ZNF300, ZNF599, TRIM52, SCMH1, RBM5, NUP160, POLG2, DMTF1, SMAD4, HELZ, BEND7, GLG1, ZNF512, MDC1, ZNF559, PARP6, LENG8, NFATC4, ZDHHC1, PAXBP1, RAB5A, ZNF518A,
ZNF507, EEF1D, ZNF333, CREBZF, PMVK, PRDM5, SLC25A36, TASOR2, ZKSCAN8, FUBP1, CBR1, SF1, ZNF782, SOX21-AS1, AGAP5, MSH6, SETDB1, WDR73, PPP2CA, CPSF6, ZNF558, HEMK1, FAABTP, OBSL1, ANKRD36,
SUPT3H, RNPC3, RAB11A, ZNF609, ZNF354C, GTF2IRD2B, ZSCAN2, EEF1AKMT3, RBM6, EIF3G, PRPF3, ADAMTS9-AS2, PIBF1, CNNM3, ZRANB2, ZNF202, ZNF500, PCMTD1, ZNF577, SLC25A21-AS1, RXRB, IFT81, ZNF280D, NHSL1, DDX39B,
GTF2IRD2, AP2S1, WDR6, BBS4, SAPCD2, INPPL1, TMEM9B, SRD5A1, CEP120, ZNF76, MAN2C1, ARMCX4, STK36, TMEM33, TIA1, BNC2, ZNF214, BOD1, YWHAZ, NAA16, TTLL3, INTS3, SRRM2, METAP1D, HRAS,
RAC1, IRAK1BP1, FNBP4, MGA, ZNF385A, ZNF665, GOLGA8B, XAB2, KRIT1, PNISR, ZSCAN12, CENPC, TMEM200B, TRIM45, TTC28-AS1, SNHG7, PHC1, ZNF384, KIZ, ABI1, CIZ1, TSHZ3, CREBBP, RYK, SOX21,
MUS81, EOLA2-DT, NDFIP2, AHSA2P, MCM3AP, TGIF2, ELP2, CCNB1IP1, SEC63, EML2, RPL5, ZNF347, ZNF594, ZNF19, POGZ, SIN3B, ZNF471, EDRF1, TGFA, PRP4K, KCNQ1OT1, POLK, SETD2, LINC01359, ZNF618,
ATP6V1D, LMF2, MIPOL1, GSKIP, ABHD6, THOC1, SYTL4, RAB7A, THBS3, NUMA1, UBR1, RBM25, EIF2D, SNRNP200, SRSF11, INVS, DTWD1, MBOAT2, AP4M1, RHBDL2, HNRNPDL, PABPC4, YWHAB, WDR35, SENP7,
MED12, RBM39, MLXIP, MRNIP, SLC39A13, PPP6R3, TRMT13, PRPF8, RCOR3, FGFR1, GON4L, KANSL1L, HAUS5, ACIN1, PDZD11, HMGCR, UBE2Q2P1, ZFAND1, ZNF135, LRRC41, CCNT2, DDA1, LUC7L2, SAV1, TEX261,
UBE2K, COX6A1, CPLANE1, PAN2, RERE, TAF1, ERCC3, RBL2, THAP6, DOLPP1, RAD52, MSANTD2, BCL11B, SNHG32, HIGD1A, PHIP, PCDHB15, PPWD1, CCDC57, GIGYF1, SF3B1, TUT4, ZNF660, CEP162, CAPN7,
CEP164, ZMAT2, TMEM8B, WDR19, ADORA2B, ZNF83, SMARCC2, CLTB, ZNF33B, SH3BP5-AS1, GCN1, DCP1B, STARD9, WDR90, TPP2, GM2A, BRD2, LRCH3, HEMK2, LUC7L, PHC3, PHF2, DVL3, RAPGEFL1, ARHGAP6
